# Abnormal Hematopoietic System Morphology/Development MP:0002396

Organism: Mus musculus
Source: Enrichr library MGI Mammalian Phenotype Level 4 2024
Set type: genes associated with a phenotype
Resource: http://www.informatics.jax.org/

Genes (31):
- Arhgap1 (Rho GTPase activating protein 1)
- Tfrc (transferrin receptor)
- Cxcl12 (C-X-C motif chemokine ligand 12)
- Kmt2a (lysine (K)-specific methyltransferase 2A)
- Prkag1 (protein kinase, AMP-activated, gamma 1 non-catalytic subunit)
- Hprt1 (hypoxanthine phosphoribosyltransferase 1)
- Snai2 (snail family zinc finger 2)
- Man2a1 (mannosidase 2, alpha 1)
- Dock2 (dedicator of cyto-kinesis 2)
- Slc19a1 (solute carrier family 19 (folate transporter), member 1)
- Tcf3 (transcription factor 3)
- Rpl27a (ribosomal protein L27A)
- Ldb1 (LIM domain binding 1)
- Degs1 (delta 4-desaturase, sphingolipid 1)
- Cdk6 (cyclin dependent kinase 6)
- Jak3 (Janus kinase 3)
- Otulin (OTU deubiquitinase with linear linkage specificity)
- Tnfrsf11a (tumor necrosis factor receptor superfamily, member 11a, NFKB activator)
- Phf20 (PHD finger protein 20)
- Flt3 (FMS-like tyrosine kinase 3)
- Brca2 (breast cancer 2, early onset)
- Mir451a (microRNA 451a)
- Nfe2l1 (nuclear factor, erythroid derived 2,-like 1)
- Abcg2 (ATP binding cassette subfamily G member 2 (Junior blood group))
- Dkc1 (dyskeratosis congenita 1, dyskerin)
- Casp8 (caspase 8)
- Csf3r (colony stimulating factor 3 receptor)
- Il2rg (interleukin 2 receptor, gamma chain)
- Fermt3 (fermitin family member 3)
- Qki (quaking, KH domain containing RNA binding)
- Kras (Kras proto-oncogene, GTPase)
